microRNA set: SYK
Species: Homo sapiens
Database: miEAA, NPInter mature

microRNAs (2):
hsa-miR-331-3p, hsa-miR-615-3p
